Set: MAP3K6
Organism: Homo sapiens
Source: Harmonizome dataset PhosphoSitePlus Substrates of Kinases
Set type: kinase
Association: substrate-kinase associations from low-throughput or high-throughput phosphoproteomics data
Measurement: association by data aggregation
mitogen-activated protein kinase kinase kinase 6. This gene encodes a serine/threonine protein kinase that forms a component of protein kinase-mediated signal transduction cascades. The encoded kinase participates in the regulation of vascular endothelial growth factor (VEGF) expression. Alternative splicing results in multiple transcript variants. [provided by RefSeq, Jul 2014] (NCBI Entrez Gene Database, 9064)
Link: http://www.ncbi.nlm.nih.gov/gene/9064

Genes (4):
MAP3K6, MAPK8, MAPK14, MAP3K5
